# granulosa cell tumor

Organism: Xenopus laevis
Source: Alliance of Genome Resources disease annotations
Evidence codes: IEA electronic annotation

A sex cord-gonadal stromal tumor that has material basis in granulosa cells and arises from the sex cord stroma.

Associated genes (24):
- amh.L (anti-Mullerian hormone L homeolog): marker via orthology, IEA based on AMH (Hsa)
- amh.S (anti-Mullerian hormone S homeolog): marker via orthology, IEA based on AMH (Hsa)
- ccnd2.L (cyclin D2 L homeolog): marker via orthology, IEA based on CCND2 (Hsa)
- ccnd2.S (cyclin D2 S homeolog): marker via orthology, IEA based on CCND2 (Hsa)
- cdkn2b.L (cyclin-dependent kinase inhibitor 2B L homeolog): marker via orthology, IEA based on CDKN2B (Hsa)
- cdkn2b.S (cyclin-dependent kinase inhibitor 2B S homeolog): marker via orthology, IEA based on CDKN2B (Hsa)
- fancf.L (FA complementation group F L homeolog): implicated via orthology, IEA based on FANCF (Hsa)
- fhit.L (fragile histidine triad L homeolog): implicated via orthology, IEA based on FHIT (Hsa)
- fhit.S (fragile histidine triad S homeolog): implicated via orthology, IEA based on FHIT (Hsa)
- kit.L (KIT proto-oncogene receptor tyrosine kinase L homeolog): marker via orthology, IEA based on KIT (Hsa)
- kit.S (KIT proto-oncogene receptor tyrosine kinase S homeolog): marker via orthology, IEA based on KIT (Hsa)
- lhcgr.S (luteinizing hormone/choriogonadotropin receptor S homeolog): marker via orthology, IEA based on LHCGR (Hsa)
- mgmt.L (O-6-methylguanine-DNA methyltransferase L homeolog): implicated via orthology, IEA based on MGMT (Hsa)
- mgmt.S (O-6-methylguanine-DNA methyltransferase S homeolog): implicated via orthology, IEA based on MGMT (Hsa)
- prkar2b.L (protein kinase, cAMP-dependent, regulatory subunit type II beta L homeolog): marker via orthology, IEA based on PRKAR2B (Hsa)
- prkar2b.S (protein kinase, cAMP-dependent, regulatory subunit type II beta S homeolog): marker via orthology, IEA based on PRKAR2B (Hsa)
- ptgs2.L (prostaglandin-endoperoxide synthase 2 L homeolog): marker via orthology, IEA based on PTGS2 (Hsa)
- ptgs2.S (prostaglandin-endoperoxide synthase 2S homeolog): marker via orthology, IEA based on PTGS2 (Hsa)
- sgk1.L (serum/glucocorticoid regulated kinase 1 L homeolog): marker via orthology, IEA based on SGK1 (Hsa)
- sgk1.S (serum/glucocorticoid regulated kinase 1 S homeolog): marker via orthology, IEA based on SGK1 (Hsa)
- st14.L (suppression of tumorigenicity 14 L homeolog): marker via orthology, IEA based on ST14 (Hsa)
- st14.S (suppression of tumorigenicity 14 S homeolog): marker via orthology, IEA based on ST14 (Hsa)
- vegfa.L (vascular endothelial growth factor A L homeolog): implicated via orthology, IEA based on VEGFA (Hsa)
- vegfa.S (vascular endothelial growth factor A S homeolog): implicated via orthology, IEA based on VEGFA (Hsa)

Identifier: DOID:2999
Synonyms: cancer of granulosa cells; Granulosa Cell Cancer; Granulosa Cell Cancers; granulosa cell neoplasm; Granulosa Cells Cancer; Granulosa Cells Cancers
Parent terms: is a sex cord-gonadal stromal tumor; is a ovarian cancer
